Gene group: Deufmylases (DUFM)
Species: Drosophila melanogaster
Database: FlyBase gene groups
Identifier: FBgg0001444
Parent terms: subgroup of Ubiquitin-like protein cysteine proteases (CULP); subgroup of Ubiquitin-like protein peptidases (ULPP)

Members (2):
- Ufsp2 (UFM1 specific peptidase 2)
- Ufsp1 (UFM1 specific peptidase 1)
